Organism: Homo sapiens
Source: ChEA3 tissue library, pancreas
Content: genes co-expressed with the factor in samples of this tissue

Co-expressed genes (300):
ERF, MAZ, TCF3, ZNF205, MBD3, STRN4, SF3A2, PRKCSH, SIX5, PPP1R26, WDR24, TBC1D10B, BTBD2, AXIN1, SAMD1, FBRS, CSNK1G2, REXO1, ZNF219, ARHGAP39, ZNF598, ZNF865, B4GALT2, NCLN, ZNF787,
MLLT1, POLRMT, CTB-50L17.10, EPHB4, RNF44, KHSRP, WIZ, TAB1, MTA1, NELFB, FBXL19, PRR12, ZNF282, RPUSD1, SCAF1, SH3GL1, LZTS2, ZNF213, RAVER1, EPN1, CASKIN2, PELP1, MIER2, PHRF1, STK11,
XAB2, RFNG, KMT2B, RFX1, ILF3, CEP131, NACC1, ARHGDIA, ZNF579, SETD1A, DCAF15, INPP5E, MED25, ZNF444, AP2A1, SCAMP4, MOGS, CHERP, SEPTIN9, PEX10, EDC4, DAZAP1, CPTP, HSF1, MAP3K11,
BRAT1, RBM10, NLRX1, TTYH3, PIGQ, AP3D1, CNOT3, SMPD4, ZNF574, FAAP100, MEN1, DDX54, KLF16, INO80E, SKI, TRAF7, MAP2K7, LIMK1, SPNS1, NECAB3, CIC, CARD10, PEX14, RTN4R, LRRC45,
PGAP6, AKT1, ZNF316, RTKN, PRR14, RAB40C, GNA11, EVI5L, USP21, ATXN7L3, CTDSP1, XYLT2, FZR1, CDAN1, GPS1, SGTA, PPP6R1, SCRIB, MARK4, NEURL4, NELFA, TBL3, AGAP3, RPAP1, CLUH,
FKBP8, NADK, NAA60, TRIM11, DVL1, INPPL1, PTBP1, ZNF358, MAP2K2, ZDHHC8, SEMA4C, KIAA2013, IFT140, CAPN15, ATAD3A, TRIM28, DHX34, ATXN2L, AP5B1, SPATA20, MEX3D, ZNF653, TAOK2, DUS1L, ALDH16A1,
GIPC1, FLYWCH1, CHMP1A, MIIP, BICRA, CACTIN, CNOT12, ESRRA, FBXO46, INTS1, RAB43, TMEM250, PWWP2B, EHMT2, ATG9A, ZNF646, STK25, TAF6, SART1, SDF4, ANKRD9, TRAF4, FIZ1, CARM1, E4F1,
PKD1P6, NUP62, ZBTB7B, ZNF628, CRAMP1, SMARCA4, PLD2, ZNF837, SPHK2, ZNF517, C19orf47, ZC3H18, UPF1, METRNL, EFNA2, TMEM94, MED16, OTUD5, SRRT, LRFN4, MARK2, MAP7D1, PFKL, SGSH, WDR81,
ENTREP3, TUT1, BCAR1, ARHGEF16, RP11-22B23.1, KIF7, KLHL17, LRRC14, CLCN7, ADAT3, ZNF512B, DENND4B, EGLN2, PLOD3, SLC25A10, ZBTB42, SAMD10, RNF40, TRABD, PAK4, TNRC18, SIRT6, NDOR1, HMG20B, ANKRD13B,
UBALD1, HGS, FBF1, ZGPAT, GTF2IRD1, RBM42, DGKQ, PCYT2, ZBTB45, ULK1, LAMB2, EFNA3, PPP5C, CAMSAP3, TPRN, TOP3B, AHDC1, MAN2B1, MMP15, ZYX, PACS2, TBCD, POLD1, TSC22D4, PNPLA6,
PLCB3, RNF31, CBX4, BOK, DPP9, CAPN10, SNAPC4, MPND, RABL6, DOT1L, NECTIN2, TRMT2A, SPRN, KMT5C, SLC2A4RG, NOTCH1, CC2D1A, DVL3, IGSF8, DMWD, PLEKHH3, SIRT7, INTS11, TEAD3, FBRSL1,
MEGF8, C1orf159, MYO1C, GET4, SACK1H, ZNF668, MED22, TRIP10, ACTMAP, CTBP2, CDIPT, SLC4A2, UNKL, CCDC9, FOXK2, ARHGEF18, SIGIRR, NR2F6, TONSL, ANAPC2, PAQR4, ARHGEF19, TMEM129, SLC29A2, PRR5

Transcription factor: ZNF768 (zinc finger protein 768)
